# PMC2673912__F6

Organism: Homo sapiens
Source: Harmonizome dataset PFOCR Pathway Figure Associations 2023
Set type: pathway

Activin Modulates the Transcriptional Response of LBT2 Cells to Gonadotropin-Releasing Hormone and Alters Cellular Proliferation (Pathway Figure Optical Character Recognition, )

Genes (19):
APC, ATM, BUB1, CDC20, CDC25A, CDC6, CDH1, CDK1, CDK2, CDR2, FANCG, GADD45A, GTSE1, MDM2, ORC1, PLK1, RAD50, RELA, TCP1

Study: PMC2673912
Link: https://pfocr.wikipathways.org/figures/PMC2673912__F6.html
